Organism: Homo sapiens
Source: Enrichr library DisGeNET
Set type: genes associated with a disease
Resource: https://www.disgenet.org

Genes (16):
HSP90B2P IL16 VCAM1 MPO SARDH ELANE SDS EGF PSEN2 TFF1 TNF TAS2R64P MMP14 NFE2L2 SDHB FSCN1

Gene list: Mucosal ulcer
